myosin complex
Danio rerio, Gene Ontology annotations

A protein complex, formed of one or more myosin heavy chains plus associated light chains and other proteins, that functions as a molecular motor; uses the energy of ATP hydrolysis to move actin filaments or to move vesicles or other cargo on fixed actin filaments; has magnesium-ATPase activity and binds actin. Myosin classes are distinguished based on sequence features of the motor, or head, domain, but also have distinct tail regions that are believed to bind specific cargoes.

Identifier: GO:0016459
Parent terms: is a protein-containing complex; part of actin cytoskeleton
Child terms with annotated genes: myosin II complex (17)
Aspect: cellular component
Evidence codes: IBA biological aspect of ancestor; IEA electronic annotation

Genes annotated directly (1):
- myo16 (myosin XVI): part of, IEA; IBA

Genes annotated directly: part of, IEA (56):
- myo18aa (myosin XVIIIAa)
- myo1g (myosin IG)
- myo9aa (myosin IXAa)
- myo3b (myosin IIIB)
- myo9b (myosin IXb)
- myo3a (myosin IIIA)
- myo18ab (myosin XVIIIA b)
- myo7ab (myosin VIIAb)
- myo15aa (myosin XVAa)
- myo6b (myosin VIb)
- myo7aa (myosin VIIAa)
- cgnb (cingulin b)
- myhz1.1l (myosin, heavy polypeptide 1.1, like)
- myo18b (myosin XVIIIB)
- myhz1.3 (myosin, heavy polypeptide 1.3, skeletal muscle)
- myh11a (myosin, heavy chain 11a, smooth muscle)
- cgna (cingulin a)
- myo6a (myosin VIa)
- myo5c (myosin VC)
- myo15b (myosin XVB)
- cgnl1 (cingulin like 1)
- myo1d (myosin 1D)
- zgc:66156 (zgc:66156)
- myo9bl (myosin IXb-like)
- myo5ab (myosin VAb)
- ccdc102a (coiled-coil domain containing 102A)
- myo1b (myosin IB)
- myo10l3 (myosin X, like 3)
- myo7bb (myosin VIIBb)
- myh11b (myosin, heavy chain 11b, smooth muscle)
- myo10l1 (myosin X, like 1)
- myo19 (myosin XIX)
- myo5b (myosin VB)
- myo1f (myosin IF)
- myh7bb (myosin, heavy chain 7B, cardiac muscle, beta b)
- myo1hb (myosin IHb)
- myo1cb (myosin Ic, paralog b)
- myo10 (myosin X)
- myo1ca (myosin Ic, paralog a)
- myh9a (myosin, heavy chain 9a, non-muscle)
- myhb (myosin, heavy chain b)
- myha (myosin, heavy chain a)
- myh14 (myosin, heavy chain 14, non-muscle)
- myhz1.2 (myosin, heavy polypeptide 1.2, skeletal muscle)
- myo1ea (myosin IEa)
- myh7l (myosin heavy chain 7-like)
- myh7 (myosin heavy chain 7)
- myh9b (myosin, heavy chain 9b, non-muscle)
- myo1ha (myosin IHa)
- myhz1.1 (myosin, heavy polypeptide 1.1, skeletal muscle)
- myo7ba (myosin VIIBa)
- myo9ab (myosin IXAb)
- myh10 (myosin, heavy chain 10, non-muscle)
- myo15ab (myosin XVAb)
- myo5aa (myosin VAa)
- myh7ba (myosin, heavy chain 7B, cardiac muscle, beta a)

Further genes annotated to more specific terms (3):
cmlc1 myl1 zgc:153867
